Organism: Homo sapiens
Source: MSigDB 2026.2.Hs, Human Phenotype Ontology

Members (17):
- PDE11A (phosphodiesterase 11A)
- PKD2 (polycystin 2, transient receptor potential cation channel)
- NEK8 (NIMA related kinase 8)
- CDKN2B (cyclin dependent kinase inhibitor 2B)
- GNAS (GNAS complex locus)
- PRKAR1A (protein kinase cAMP-dependent type I regulatory subunit alpha)
- ALG9 (ALG9 alpha-1,2-mannosyltransferase)
- CDKN1B (cyclin dependent kinase inhibitor 1B)
- PKD1 (polycystin 1, transient receptor potential channel interacting)
- BICC1 (BicC family RNA binding protein 1)
- GANAB (glucosidase II alpha subunit)
- AIP (AHR interacting HSP90 co-chaperone)
- GPR101 (G protein-coupled receptor 101)
- ALG5 (ALG5 dolichyl-phosphate beta-glucosyltransferase)
- MEN1 (menin 1)
- DNAJB11 (DnaJ heat shock protein family (Hsp40) member B11)
- IFT140 (intraflagellar transport 140)

Set: HP_PITUITARY_GROWTH_HORMONE_CELL_ADENOMA
Pituitary growth hormone cell adenoma. A type of pituitary adenoma that produces growth hormone. [https://orcid.org/0000-0002-0538-4547]
Exact source: HP:0011760
